fertilization
Homo sapiens, Harmonizome dataset GO Biological Process Annotations 2015

The union of gametes of opposite sexes during the process of sexual reproduction to form a zygote. It involves the fusion of the gametic nuclei (karyogamy) and cytoplasm (plasmogamy). (Gene Ontology, GO_0009566)

Link: http://amigo.geneontology.org/amigo/term/GO:0009566
Set type: biological process

Genes (97):
AAAS ACR ADAM2 ADAM20 ADAM21 ADAM30 AKAP3 AKAP4 APOB ASTL ATP1A4 B4GALT1 BAX BCL2L1 BSPH1 CATSPER1 CATSPER2 CATSPER3 CATSPER4 CATSPERB CATSPERD CATSPERG CD46 CD9 CECR2
CLGN CLIC4 DAZ2 DNALI1 DUOX2 ELSPBP1 FETUB FNDC3A GNPDA1 HOXA10 HOXA11 HOXA9 HOXD10 HOXD11 HOXD9 HVCN1 IGSF8 INSL6 IRAG2 IZUMO1 IZUMO1R KCNU1 KLHL10 KLK14 LCN6
MAEL MEIOB MFGE8 MST1R NECTIN2 NECTIN3 NLRP5 NPM2 NR2F2 OOEP OR10J1 OR1D2 OVGP1 PARK7 POFUT3 PRDM14 RAD21L1 REC8 RNASE10 SEC23IP SLC22A16 SLIRP SPA17 SPAG1 SPAM1
SPATA22 SPEF2 SPTBN4 STRA8 SYCP2 TDRD12 TDRD9 TDRKH TEX11 TEX15 TTLL5 TUBGCP3 UBE2Q1 UBXN8 UMODL1 WDR48 XKRY YBX3 ZP1 ZP2 ZP3 ZP4
